GO term: NEDD8 ligase activity
Species: Bos taurus
Database: Gene Ontology annotations
Description: Catalysis of the transfer of NEDD8 to a substrate protein via the reaction X-NEDD8 + S = X + S-NEDD8, where X is either an E2 or E3 enzyme, the X-NEDD8 linkage is a thioester bond, and the S-NEDD8 linkage is an isopeptide bond between the C-terminal amino acid of NEDD8 and the epsilon-amino group of lysine residues in the substrate.
Identifier: GO:0061663
Parent terms: is a NEDD8 transferase activity; is a ubiquitin-like protein ligase activity
Aspect: molecular function
Evidence codes: IEA electronic annotation

Genes annotated directly (3):
- MDM2 (MDM2 proto-oncogene): enables, IEA
- RBX1 (ring-box 1): enables, IEA
- RNF7 (ring finger protein 7): enables, IEA
